Organism: Rattus norvegicus
Source: Gene Ontology annotations
Aspect: cellular component
Evidence codes: IBA biological aspect of ancestor; IEA electronic annotation

Genes annotated directly (3):
- Eif3e: part of, IBA; IEA
- Eif3a: part of, IBA
- Eif3el1: part of, IBA; IEA

GO term: eukaryotic translation initiation factor 3 complex, eIF3e
An eukaryotic translation initiation factor 3 complex that contains the PCI-domain protein eIF3e.
Identifier: GO:0071540
Synonyms: eIF3e-containing eukaryotic translation initiation factor 3 complex
Parent terms: is a eukaryotic translation initiation factor 3 complex
